Relations of Homo sapiens ERP44 in curated interaction databases, through Pathway Commons

ERP44 interacts with AAK1 (BioGRID) [PMID 36736316]; ACO2 (BioGRID) [PMID 24981860]; ACTN4 (BioGRID) [PMID 24981860]; ADAMTS1 (BioGRID) [PMID 33961781]; AGR2 (BioGRID) [PMID 31436131]; AHCY (IntAct/BioGRID) [PMID 24981860, 28877994]; ALDH18A1 (BioGRID) [PMID 24981860]; ALDH7A1 (IntAct/BioGRID) [PMID 26496610]; APLP2 (IntAct) [PMID 32814053]; APP (IntAct) [PMID 32814053]; ARF4 (BioGRID) [PMID 35271311]; ARF5 (BioGRID) [PMID 35271311]; ARHGAP36 (IntAct/BioGRID) [PMID 32203420]; ATF1 (BioGRID) [PMID 25192599]; BCOR (IntAct/BioGRID) [PMID 28514442, 33961781]; BIRC3 (BioGRID) [PMID 30948266]; BMI1 (IntAct) [PMID 34316702]; BMP2K (BioGRID) [PMID 36736316]; BTD (IntAct/BioGRID) [PMID 28514442, 33961781]; CALR3 (BioGRID) [PMID 34079125]; CANX (BioGRID) [PMID 24981860, 35271311]; CASP3 (IntAct/BioGRID) [PMID 28514442]; CASTOR2 (BioGRID) [PMID 35831314]; CCN5 (BioGRID) [PMID 33961781]; CCNF (BioGRID) [PMID 36114006].
ERP44 interacts with CD40 (IntAct/BioGRID) [PMID 17353931]; CDC73 (BioGRID) [PMID 27462432]; CFTR (IntAct) [PMID 31324722, 36012204]; CIT (BioGRID) [PMID 31586073]; CKB (BioGRID) [PMID 22863883]; CLTA (BioGRID) [PMID 35271311]; CNBP (BioGRID) [PMID 24981860]; CNN2 (BioGRID) [PMID 22863883]; COL1A1 (IntAct) [PMID 26848503]; COPA (BioGRID) [PMID 35271311]; COPB2 (BioGRID) [PMID 35271311]; COPE (BioGRID) [PMID 35271311]; COPS7B (IntAct/BioGRID) [PMID 26496610]; COPZ1 (BioGRID) [PMID 35271311]; CRLF3 (BioGRID) [PMID 35831314]; CSNK1D (IntAct) [PMID 32814053]; CTSS (BioGRID) [PMID 34709727]; CTTN (IntAct) [PMID 28877994]; CUL7 (BioGRID) [PMID 24711643]; DAPK1 (IntAct/BioGRID) [PMID 28514442, 33961781]; DCP1B (IntAct/BioGRID) [PMID 28514442, 33961781]; DEFA6 (BioGRID) [PMID 33961781]; DUSP8 (BioGRID) [PMID 27432908]; EDEM1 (BioGRID) [PMID 32423001]; EDEM3 (BioGRID) [PMID 28366632].
ERP44 interacts with EFTUD2 (BioGRID) [PMID 28515276]; EGLN3 (BioGRID) [PMID 26972000]; ELAVL1 (BioGRID) [PMID 19322201]; EPB41L3 (BioGRID) [PMID 24981860]; EPB41L4B (IntAct/BioGRID) [PMID 26496610]; EPHA7 (BioGRID) [PMID 36736316]; ERO1A (BioGRID) [PMID 11847130, 33961781, 36427672]; ERO1B (IntAct/BioGRID) [PMID 11847130, 28514442, 33961781]; FAM13A (IntAct/BioGRID) [PMID 26496610]; FAM20C (BioGRID) [PMID 32149426]; FAM53B (BioGRID) [PMID 33961781]; FAS (BioGRID) [PMID 34917906]; FERMT2 (BioGRID) [PMID 22863883]; FHL1 (BioGRID) [PMID 24981860]; FHL2 (BioGRID) [PMID 22863883]; FIGN (IntAct/BioGRID) [PMID 28514442]; FN1 (IntAct/BioGRID) [PMID 28514442, 33961781]; FNDC3A (BioGRID) [PMID 32963011]; FUS (BioGRID) [PMID 25192599]; G6PD (BioGRID) [PMID 22863883]; GAREM1 (BioGRID) [PMID 33961781]; GNL3L (IntAct/BioGRID) [PMID 28514442, 33961781]; GORASP2 (BioGRID) [PMID 35271311]; HOXA5 (IntAct/BioGRID) [PMID 28514442, 33961781]; HSCB (IntAct/BioGRID) [PMID 28380382].
ERP44 interacts with ID1 (IntAct/BioGRID) [PMID 26496610]; IDH2 (BioGRID) [PMID 24981860]; IL12B (BioGRID) [PMID 16467190]; IMMP2L (IntAct/BioGRID) [PMID 31617661]; INS (BioGRID) [PMID 32457219]; ISOC1 (BioGRID) [PMID 22863883]; ITFG1 (BioGRID) [PMID 25437307]; ITIH2 (BioGRID) [PMID 33961781]; ITPKC (IntAct/BioGRID) [PMID 28514442, 33961781]; ITPR1 (IntAct) [PMID 15652484]; KDM4C (IntAct/BioGRID) [PMID 24981860]; KMT2C (IntAct/BioGRID) [PMID 26496610]; KRTAP13-2 (BioGRID) [PMID 33961781]; LARS1 (BioGRID) [PMID 22863883]; LMAN1 (IntAct) [PMID 17805346]; LMBR1L (BioGRID) [PMID 31073040]; LOXL2 (BioGRID) [PMID 31409639]; LRRC59 (BioGRID) [PMID 34079125]; LRRK2 (IntAct) [PMID 31046837]; LYN (IntAct) [PMID 32814053]; LYPD6B (BioGRID) [PMID 33961781]; MAGI1 (IntAct) [PMID 28514442]; MAPT (IntAct) [PMID 35063084]; MAST1 (IntAct/BioGRID) [PMID 32707033]; MCM2 (BioGRID) [PMID 25963833].
ERP44 interacts with MCM5 (BioGRID) [PMID 25963833]; MEX3A (IntAct/BioGRID) [PMID 28514442, 33961781]; MIGA1 (IntAct/BioGRID) [PMID 28514442, 33961781]; MTMR4 (BioGRID) [PMID 33961781]; MUSK (IntAct/BioGRID) [PMID 35384245]; MYC (IntAct) [PMID 21150319]; NAPA (IntAct) [PMID 28877994]; NAPG (IntAct) [PMID 28877994]; NFYB (BioGRID) [PMID 35831314]; NPC1 (BioGRID) [PMID 33144569]; NPTXR (BioGRID) [PMID 33961781]; NRDC (IntAct/BioGRID) [PMID 26496610]; NTRK1 (BioGRID) [PMID 25921289]; NTRK3 (IntAct/BioGRID) [PMID 32707033]; NUDCD1 (BioGRID) [PMID 22863883]; OMA1 (IntAct/BioGRID) [PMID 31617661]; OSGEP (BioGRID) [PMID 22863883]; OTUB1 (IntAct) [PMID 26752685]; PACSIN2 (IntAct/BioGRID) [PMID 26496610]; PAK2 (BioGRID) [PMID 22863883]; PAK4 (IntAct/BioGRID) [PMID 32707033]; PDCD10 (BioGRID) [PMID 22863883]; PDIA4 (BioGRID) [PMID 34079125]; PEDS1 (BioGRID) [PMID 26496610]; PFAS (BioGRID) [PMID 22863883].
ERP44 interacts with PHGDH (IntAct) [PMID 28877994]; PIAS1 (IntAct/BioGRID) [PMID 26496610]; PLD3 (BioGRID) [PMID 22863883]; PLEKHA7 (IntAct) [PMID 28877994]; PNPO (BioGRID) [PMID 26344197]; POLD2 (IntAct/BioGRID) [PMID 28514442, 33961781]; POU1F1 (BioGRID) [PMID 33961781]; PRIM2 (IntAct/BioGRID) [PMID 28514442, 33961781]; PRKN (BioGRID) [PMID 35256949]; PRNP (BioGRID) [PMID 36543142]; PRPF8 (BioGRID) [PMID 28515276]; PRTN3 (BioGRID) [PMID 33961781]; PTPRN (BioGRID) [PMID 27432908]; PTPRO (BioGRID) [PMID 27432908, 28675297]; PXDN (IntAct/BioGRID) [PMID 28514442, 33961781]; RASSF5 (IntAct/BioGRID) [PMID 20562859]; RBBP8 (IntAct/BioGRID) [PMID 28514442, 33961781]; RECQL4 (BioGRID) [PMID 29229926]; RER1 (BioGRID) [PMID 35271311]; RIF1 (BioGRID) [PMID 24981860]; RIN3 (BioGRID) [PMID 32552912]; RPIA (IntAct/BioGRID) [PMID 28514442]; RPN1 (IntAct) [PMID 28877994]; RPRD1B (IntAct) [PMID 28877994]; RPSA (IntAct) [PMID 28877994].
ERP44 interacts with RRBP1 (IntAct) [PMID 28877994]; RSPRY1 (IntAct) [PMID 28877994]; SAFB (IntAct) [PMID 28877994]; SAR1B (BioGRID) [PMID 35271311]; SDC4 (IntAct) [PMID 28877994]; SEC13 (IntAct) [PMID 28877994]; SEC23A (IntAct) [PMID 28877994]; SEC23B (IntAct) [PMID 28877994]; SEC24C (IntAct) [PMID 28877994]; SEC61B (BioGRID) [PMID 34079125]; SEH1L (IntAct) [PMID 28877994]; SEMA7A (IntAct) [PMID 28877994]; SEPHS1 (IntAct) [PMID 28877994]; SEPTIN2 (IntAct) [PMID 28877994]; SEPTIN7 (IntAct) [PMID 28877994]; SERPINH1 (IntAct) [PMID 28877994]; SET (IntAct) [PMID 28877994]; SETD1A (IntAct) [PMID 28877994]; SF1 (IntAct) [PMID 28877994]; SF3A1 (BioGRID) [PMID 24981860]; SF3A3 (BioGRID) [PMID 24981860]; SFPQ (IntAct) [PMID 28877994]; SGF29 (IntAct) [PMID 28877994]; SGK2 (IntAct/BioGRID) [PMID 32707033]; SGK3 (IntAct/BioGRID) [PMID 32707033].
ERP44 interacts with SGTA (IntAct) [PMID 28877994]; SH3GL1 (IntAct) [PMID 28877994]; SH3KBP1 (IntAct) [PMID 28877994]; SHKBP1 (IntAct) [PMID 28877994]; SHMT2 (BioGRID) [PMID 24981860]; SIPA1L3 (IntAct) [PMID 28877994]; SLBP (IntAct) [PMID 28877994]; SMCHD1 (BioGRID) [PMID 24981860]; SMN1 (IntAct) [PMID 28877994]; SMN2 (IntAct) [PMID 28877994]; SMTN (IntAct) [PMID 28877994]; SNRNP70 (IntAct) [PMID 28877994]; SNW1 (IntAct) [PMID 28877994]; SNX2 (BioGRID) [PMID 26344197]; SNX9 (IntAct) [PMID 28877994]; SORBS1 (IntAct) [PMID 28877994]; SORBS2 (IntAct) [PMID 28877994]; SPINT1 (IntAct) [PMID 28877994]; SPTAN1 (IntAct) [PMID 28877994]; SPTBN1 (IntAct) [PMID 28877994]; SQSTM1 (IntAct) [PMID 28877994]; SRC (IntAct) [PMID 28877994]; SRRM2 (IntAct) [PMID 28877994]; SRRT (IntAct) [PMID 28877994]; SSR1 (IntAct) [PMID 28877994].
ERP44 interacts with STAT1 (IntAct) [PMID 26966684]; STOML2 (IntAct) [PMID 28877994]; STON2 (IntAct) [PMID 28877994]; STXBP4 (IntAct/BioGRID) [PMID 28514442, 33961781]; SUMF1 (IntAct/BioGRID) [PMID 28514442, 33961781]; SYNE3 (BioGRID) [PMID 34079125]; TBCB (BioGRID) [PMID 22863883]; TFAP2A (BioGRID) [PMID 35831314]; TGFB1 (IntAct/BioGRID) [PMID 28514442, 33961781]; TGOLN2 (BioGRID) [PMID 35696571]; TMED2 (BioGRID) [PMID 35271311]; TMEM106B (BioGRID) [PMID 33545068]; TNIP1 (IntAct/BioGRID) [PMID 28514442, 33961781]; TRAPPC10 (BioGRID) [PMID 35831314]; TRIM21 (BioGRID) [PMID 24981860]; TRIM67 (BioGRID) [PMID 36215168]; U2SURP (BioGRID) [PMID 24981860]; UBE2M (BioGRID) [PMID 28581483]; UBE2Q1 (IntAct/BioGRID) [PMID 28514442]; UBE2V1 (IntAct) [PMID 26496610]; UBFD1 (BioGRID) [PMID 22863883]; UIMC1 (IntAct/BioGRID) [PMID 19615732]; USO1 (IntAct) [PMID 17805346]; USP32 (IntAct/BioGRID) [PMID 19615732]; USP46 (IntAct/BioGRID) [PMID 19615732].
ERP44 interacts with VCL (BioGRID) [PMID 22863883]; VCP (BioGRID) [PMID 29540532]; VPS26B (BioGRID) [PMID 35831314]; YAP1 (IntAct/BioGRID) [PMID 24366813, 30472188]; YIPF5 (BioGRID) [PMID 35271311]; YWHAZ (BioGRID) [PMID 22863883]; ZFPM1 (IntAct/BioGRID) [PMID 28514442, 33961781]; ZMYM1 (IntAct/BioGRID) [PMID 28514442, 33961781]; ZNF212 (IntAct/BioGRID) [PMID 28514442, 33961781]; ZNF282 (BioGRID) [PMID 33961781]; ZNF777 (IntAct/BioGRID) [PMID 28514442, 33961781]; ZRANB1 (BioGRID) [PMID 35944360].